microRNA: hsa-miR-524-3p
Species: Homo sapiens
Database: ENCORI (starBase), predicted sites supported by Argonaute CLIP-seq

Targets (333):
KPNB1, SYT11, AGRN, SESN3, PLXNB2, SZRD1, RFFL, RAP2A, MIER2, KLF13, FBXO34, RABAC1, CAMK2G, PLEKHB2, C1RL, SLC7A2, DENND4B, H2AJ, LTBP2, ASCC2, BICC1, FAM222B, APP, ACTN4, NDUFB11,
B4GALT5, EGR1, AC120057.2, SMURF1, EEPD1, BSCL2, LUC7L3, PDCD10, RASSF3, POLR1C, ZNF444, TRIP12, QKI, DDX10, SPTBN2, DDX17, PRP4K, RETREG1, RGMB, TRAF7, HOXC9, FAF2, RHOT2, UBE2QL1, MYCN,
ASPH, PKN2, NACC1, RETSAT, MARCHF6, OSBP, ASAP1, CLCN3, PPP1R13B, PPM1F, LIG1, AC093525.2, NR3C1, CHGA, BAG5, KITLG, HDLBP, MPRIP, TMT1B, CTSB, NOS3, RHOBTB3, ZNF512B, PSD3, RCC2,
SPSB1, PLXNB3, POM121C, SLC35H1, BCL9L, PLXND1, B3GALT6, ZBTB4, WNT10B, CSNK1G2, RRP1B, C1orf210, ISCU, SEMA4B, ELMO1, PPT1, GPX1, MXD4, JADE2, FBXL16, CTNNA1, PTAR1, XIAP, NUP210, ZSWIM8,
KRT80, SGK1, MLXIP, SOX4, NR3C2, PLPPR2, MTHFD2, KIF3C, BET1L, INHBB, NAP1L5, DGKZ, SUSD6, FCGRT, GNA13, ACTB, EMP2, HOXA9, LTBP3, MLLT10, PEX14, HEG1, DCPH1, CRCP, RAB40B,
CYB561, ANP32B, DHRS13, MED31, EFHD2, GRK6, DLG1, DLC1, MAK16, ZBTB7A, SACM1L, SGPL1, EMC10, DUSP3, PABPN1, ARHGAP35, GRB2, LRRC8A, MED1, RAB7A, ERGIC2, AC132217.2, MAP4, ABCC5, TXN2,
SPPL3, PPP1R14B, B4GAT1, BARHL1, BRD4, CSDE1, CRIM1, ZBTB18, SRPK3, SOCS3, RSL1D1, GATAD2A, IER2, RHOBTB2, SFN, DPP9, MIDEAS, CASKIN2, HECTD3, FXYD5, DEDD, ITM2C, IGF2, AP3M2, DVL3,
MAML1, GET4, ARLN, CBX6, LAMC1, UCHL1, TNFRSF1A, ELOVL2, LATS1, DIABLO, CD302, SLC37A4, NUFIP2, SAPCD2, PHC2, BCL2L2-PABPN1, DAG1, SUCO, TXLNA, QSOX2, BAZ2A, AC048338.1, TOLLIP, ZNF587, FOXO3,
ACHE, VANGL1, LSM14B, AXL, PLCG1, AFAP1, ZNF175, HNRNPA0, CD81, PCDH19, ATP6V0A1, RBM14, PAPOLA, TARBP1, PDGFB, AC048338.2, NCOA4, ANKRD52, POM121, PEDS1-UBE2V1, NRBP1, SRRM1, PDE2A, HOXB7, FOXP4,
STXBP1, ZC3H18, AKAP13, ADISSP, SEMA7A, PPP1R16B, PYGB, SH3BP4, KDELR2, TMED2, STEAP3, CCND3, RNF149, TNPO1, EPHA2, NUDCD3, FOXN3, SLC25A23, TLX3, CRKL, EPB41, SKI, CYRIB, LRRC14, OTX1,
BLCAP, ETV5, PCSK9, GPC4, PSAT1, IRS2, RBPJ, PACS1, MRPL4, ABL1, DNAJB2, RXRA, NHP2, CDIPT, TMEM175, VPS28, ARHGAP1, ARID1A, MAGI2, GIT1, INSR, TRIB1, PGP, NPM1, HES1,
STX2, ZNF618, CSTF3, CAMTA2, THBS2, RER1, USP31, DUSP5, MYADM, KDM2A, UBE2V1, SDCBP, SOX12, ARPC4, DGCR2, NTN4, MECP2, BCL9, ZHX1, HSPA12B, SNAP23, FSTL1, MLEC, HNRNPUL2-BSCL2, ADNP2,
PRAG1, EDC3, MNT, AGPAT5, DDX21, MAFK, VPS37B, GABARAP, EEF1AKMT3, GSPT1, ATP1B2, DDN, CDH11, SUN1, DHRS3, CCDC97, WBP2, CNP, SPTAN1, KIF2C, MTPN, CENPB, PTBP2, SIKE1, ATP6V0C,
FBXO21, MREG, ZFAND3, ZMAT3, CANX, SRSF4, TNKS, INPPL1
